# Chd7 (chromodomain helicase DNA binding protein 7)

Organism: Mus musculus
Source: ChIP-Atlas target genes
Method: ChIP-seq peaks within 1 kb of the transcription start site, averaged over public experiments; at most 1,000 genes are listed

Genes ranked by mean peak score (1000):
Dnajc11, Polr2j, Ncbp3, Atg101, Wdr70, Zcchc4, Nomo1, Polq, Snrpd1, Ddx18, Aars2, Mettl18, BC055324, Xtbd1, Ttc5, Arl8b, Rpl5, Cipc, Mrps2, Zscan25, Smim12, Tchp, Zfp768, Pcbp2, Drg2,
Nle1, Smarcd1, C1qbp, Uchl5, Ro60, Arhgef1, Ddx46, Nus1, Adprs, Dennd6b, Dhx8, Api5, Mrpl12, Ift46, Cox7a2, Ndufb7, Mtmr6, Zkscan1, Nsmce4a, Kdm1a, Nek4, Atp5mc2, Srp68, Rnf216, Mrps31,
Ercc1, Sphk2, Rpl18, Fam133b, Traf6, Tab1, Tomm22, Rnf115, Polr3c, Arl14ep, Mtres1, Ints4, Pfdn5, Asb6, Ints1, Cdiptos, Cdipt, Rpl26, Ube2z, Shcbp1, Stoml2, Trp53rkb, Rint1, Pradc1, Cct7,
Rpl36, Rab12, Yipf2, Timm29, Dus1l, Pigo, Psmd1, Mrpl1, Timm10, Med4, Ssrp1, Nkiras2, Zfp113, Mrpl44, Dusp12, Ciz1, Mrpl23, Mdc1, Rps15, Slc9a1, Polr3a, Rplp0, Kdm3b, Rps17, Polr1has,
Polr1h, Agfg1, Cops9, Cog2, Zkscan5, Trp53rka, Gosr1, Med23, Dph7, Rbm17, Rps3a1, Rrp8, Ilk, Ap1g1, Csnk2a2, Sf3a3, Usp30, Psmg3, Trim41, Fra10ac1, Stx16, B4galt7, Pabpc4, Cops8, Tmem242,
Rpl7l1, Fis1, Ndufaf3, Sh3gl1, Slc35b2, Lrrc59, Dcp1a, Drc2, Prpf18, Cox6b1, Eif3g, Tbpl1, Dpp8, Ylpm1, Inpp5e, Zfp62, Rad54l2, Tfb2m, Cnst, Uqcc3, Psmd6, Mdm4, Dpy19l4, Nme1, Ube2j2,
Gfm1, Cab39, Sh2b1, Uspl1, Ark2n, Ndufab1, Zkscan8, Exosc6, Cpsf1, Zfp41, Krr1, Fam149b, Ecd, Adrm1, Galk2, Snrpe, Cops4, Tex261, Dffb, Cep104, Hif1an, Bms1, Got2, Tmem101, Akr1a1,
Ndufs7, Xrn1, Cops2, Trub2, Kctd5, Eef1akmt2, Dmap1, Thap12, Zfp398, Snrpd3, Gucd1, Acsf3, Mrpl39, Mrpl30, Mitd1, Cep120, Rhot1, Hddc3, Polr2c, Brd7, Ankrd46, Mrps33, Dhx30, Rad1, Brix1,
Jrk, Mtg1, Bola3, Dcaf10, Abcd4, Rps14, Rpl32, Rbm25, Ammecr1l, Tram1, Klhl20, Rps19bp1, Rps27l, Rpl29, Wdr36, Sec22b, Nip7, Cog8, Smg8, Opa1, Zfp35, Ccz1, Acp2, Jagn1, Lrrc47,
Nsfl1c, Ndufaf1, Slc39a13, Utp3, Tln1, Creb3, Klhdc4, Rbm34, Dhrs4, Tatdn3, Nsl1, Saal1, Tut1, Wdr75, Asf1a, Ppp1r11, Snrnp27, Exosc4, Abtb1, Cnep1r1, Ruvbl2, Gys1, Vps51, Gtpbp4, Rab33b,
Sem1, Zfp445, Edc4, Top3b, Rps20, Slc39a3, Mkrn2, Zfp142, Bcs1l, Chchd2, Psmf1, Tma16, Ap3s2, Septin2, Hdlbp, Ddb1, Mrnip, Rabggta, Cnot8, Rex1bd, 5730455P16Rik, Ndufs3, Kbtbd4, Sec13, Ndufa12,
Ddx55, Rbm45, Ddost, Nr2c1, Srp19, Zfp560, Mrpl20, Ints12, Gstcd, Eif4e2, Def8, Gtse1, Mdp1, Rgl2, Bfar, Prpsap1, Banp, Rubcn, Fyttd1, Prickle4, Frs3, Cnot10, Bag6, Psmb1, Ttc4,
Prrg2, Nosip, Smim8, Psmb3, Fam8a1, Nup54, Commd2, Rrp15, Pex3, Adat2, Ints14, Chordc1, Dnttip2, Mrpl3, Osbpl7, Zfp148, Taco1, Zfp777, Vps25, Trip11, Thg1l, Nsa2, Gfm2, Nol7, Cacybp,
Ppip5k2, Gin1, Zkscan14, Txnl4b, Dhx38, Trip4, Atp5mj, Cdc16, Ift56, Stx18, Anapc5, Lsg1, Pdss1, Alkbh3, Zfp408, Tmem222, Dhx33, Mrps10, Ythdf2, Eif3f, Nuf2, Tmem260, Dhodh, Vps52, Rps18,
Tbc1d7, Zscan26, Ddx56, Mrpl21, Ighmbp2, Pld3, 2310022A10Rik, Ccdc57, Trrap, Man2c1, Ptpn21, Slc33a1, Ino80b, Yae1d1, Det1, Btbd8, Mrps18c, Helq, Tnpo2, Mnat1, Sdhb, Mterf4, Ndufc2, Hars2, Hars1,
4930453N24Rik, Tefm, Rpl36a, Rpl10, Clasp1, Otud3, Fibp, Cfap298, Zfp212, Zfp668, Zkscan17, Fam3c, Mettl25, Hibch, Ccdc59, Gtf3c3, Yju2, Fbxw8, Eif2s1, Atp6v1d, Zmpste24, Tox4, Rab2b, Med20, Gm20517,
Bysl, Zc3h7a, Zfp646, Antkmt, Pex12, Nelfb, Mkrn3, Haus6, Chpf2, Mrpl58, Agk, Asmt, Zfp787, Mphosph10, Mcee, Txndc9, Eif5b, Nfkbil1, Atp6v1g2, Tmem259, Hook2, Wdr24, Sdr42e1, Dnpep, Srp9,
Gtf2h4, Nmnat1, Lzic, Nvl, Fem1b, Siral2, Oasl1, Sar1b, Fam227b, Dtwd1, Slc15a4, Pigq, Sugct, Mplkip, Rbbp5, Ints5, Tor1aip2, Tor1aip1, Dnajc7, Pcid2, Cul4a, Eif1ad, Banf1, Tmem41b, Shoc2,
Bbip1, Rbm28, Psph, Cct6a, Wdr25, Wars1, Rnf6, Dnajc24, Pemt, Zdhhc6, Vti1a, Ndufaf4, Etfbkmt, Mlec, Dennd4b, Zbtb45, Lrriq3, Fpgt, Thap11, Ppil3, Nif3l1, Wdr45, Ccar2, Elac1, Supt7l,
Slc4a1ap, Nploc4, Gemin7, Vps4a, Mettl9, Tamm41, R3hcc1, Gtf3c5, Polr3b, Ncbp2, Ncbp2as2, Nop16, Higd2a, Ift54, Ssbp1, Dtwd2, Rapgef1, Gtpbp3, Golga3, Aar2, Tars2, Rttn, Ift38, 1700037C18Rik, Zscan12,
Sdhaf3, Tufm, Ankrd40, Pcnp, Rexo4, Psmc6, Fbxl15, Rmp24, Cops7a, Nudt15, Snrnp200, 1810024B03Rik, Psmc2, Isy1, Mrpl48, Dad1, Abhd4, Brf2, Acbd6, Dnajc2, Rpl37, Dido1, Uqcrc2, Gtf2h2, Srek1ip1,
Cwc27, Cstf2t, Rsad1, Ccnc, Arl6ip4, Nol8, Cenpp, 1110038F14Rik, Eefsec, Pigh, Polr1b, Nkap, Trdmt1, Neu3, Dguok, Champ1, Rcc2, Ndufs1, Eef1b2, Paip1, Rffl, Fgfbp3, Vamp1, Sys1, Cdk5rap1,
Rps7, Sharpin, Maf1, Atp5me, Mtmr9, Zfp770, Pars2, Eef1ece2, Eef1akmt4, Alg3, Dstyk, Plekhm3, Las1l, Cep135, Ncstn, Copa, 2310057M21Rik, Mtbp, Mrpl13, Zfp202, Ndufb3, Hycc2, Slc35a3, Usp16, Zfp991,
Brox, Aida, Slc35a1, Rnf214, Pcsk7, Aqr, Hemk1, Dpagt1, Pigc, 4930558K02Rik, Slc37a1, Uggt1, Med17, Ybey, Mcm3ap, Thoc1, Slc39a6, Elp2, Wdr11, Tmem69, Rpl11, Tbc1d13, Trmu, Zcchc9, Pus10,
Cpped1, Fam98b, Naa35, Trpm7, Cnpy3, Rtel1, Zc3hc1, Rnf185, Gga1, Commd5, Atpaf1, Coq3, Scaf8, Uba5, Acad11, Spout1, Parp6, Mrpl53, Rnaset2b, Katnal1, Fam199x, Tbc1d12, Vps45, Tep1, Depdc5,
Ppp2cb, Srrt, Zfp623, Mrps34, Eme2, Ctu1, Pofut1, Plagl2, Hspa5, Mars2, Zfp579, Ddx1, Lrrc3c, Dhrs7b, Slc48a1, Chmp7, Rsf1, Aamdc, Zkscan3, Nol12, Gpatch8, Zfp959, Clk3, Ubac2, Itgb3bp,
Efcab7, Pfkm, Senp1, Ube2g2, Ndufaf7, Cebpz, Clns1a, Rnaset2a, Ube3b, Kctd10, Tmem216, Zbtb49, Lyar, Zc3h10, Aurkaip1, Zfp647, Nudcd3, Zpbp, Otud7b, Mettl15, Chchd5, Zfp574, Txn2, Eif6, Pih1d2,
Nkapd1, Appl2, Ccdc6, Ndufv2, Gorasp2, Gcn1, Ubiad1, Megf8, Mars1, Kctd18, Mrpl40, Hira, Gpatch4, Zer1, Trim46, Krtcap2, Zfp119a, Crbn, Heatr6, Ralgapb, Slc39a9, Erh, Exd2, Pcmt1, Sirt4,
Prkacb, Mrpl16, Mettl23, Ybx1, Zfp629, Zfp276, Vps9d1, Psmg1, Actr8, Exosc8, Alg5, Mbtps2, Sppl2a, Oard1, Nfya, Dnajc16, Ibtk, Zfp580, Trex1, Aaas, Eif1b, Ankrd13c, Rps4x, Chfr, Rbck1,
Tnpo3, Zfp282, Timm9, 2700049A03Rik, Atp6v0a1, Mrps16, Ost4, Mbd2, Uqcc6, Stard3, Nudt5, Cdc123, Ruvbl1, Tbp, Vwa8, Sco1, Adprm, Srek1, Tyw5, Maip1, Tmem106c, Tmem68, Tgs1, Map2k5, Samd4b,
Gmfg, Vmp1, Ptrh2, Tcf4, Tsen15, Tssc4, Zkscan4, Zfp3, Gemin2, Mtif2, Man2b2, Sox15, Itgb1bp1, Cpsf3, Brwd3, Srsf11, Ate1, Ubqln4, Lamtor2, Tecpr2, Cinp, Nbn, Bloc1s6, Zfp422, Mtor,
Snx5, Mgme1, Cltc, Hdac8, Smg7, Tmem80, Deaf1, Fam219b, Tsnax, Iftap, Rpl13, Cdc37, Zbtb39, C1galt1c1, Rars1, Rbm48, Pex1, Ptcd2, Mrps27, Naxe, Fnta, Pibf1, Dis3, Rufy2, Mettl4,
Zfp786, Ocrl, Rpap3, Actl6a, Alg10, Cd2bp2, Wdr83os, Wdr83, Rdh14, Slc3a2, Klhdc2, Zfp606, Fbxo6, Actr6, Chd8, Acoxl, Abl2, Tmem167b, Cbfb, Klf7, Gm13285, Edrf1, Eif3j2, Eif3j1, Ndufs2,
Thoc5, Tmem234, Eif3i, Eif2s3x, Clcn4, Orc5, Ccdc91, Ssr2, Scyl3, Hbp1, Icmt, Cmc2, Cenpn, Tmem186, Pmm2, Vps36, Nxt2, Kifc5b, Mettl25b, Isg20l2, Hlcs, Prep, Gm13290, Gm13289, Invs,
Erp44, Ddt, Fbxo22, Lrwd1, Alkbh4, Spdl1, Nsun4, Tmem70, Tas1r1, Nol9, Abcb7, Eloa, Mrto4, Emc1, Ppib, Hjurp, A730008H23Rik, Snap47, Parp11, Jmjd4, Trim30a, Pprc1, Zfp433, Gm32687, Rps29,
Pdcd6ip, Tssk6, Ndufa13, Me2, Ctbp1, Lpar5, Sufu, Actr1a, Nol6, Trmt112, Prdx5, Zbtb11, Nifk, Hnrnpul1, AI413582, Yy1, Enpp4, Slc35h1, Cyb561d1, Tada3, Lig4, Arpc4, Abhd13, Fcsk, Ino80d,
Pigl, Zgpat, Arfrp1, Tmco1, Lrrc49, Birc6, Dym, Cox16, Phb2, Emg1, Mcat, Cdc25a, Tmtc4, Ipo4, Abcc10, Cast, Scaf4, Fbxo32, Capza1, Mre11a, Ankrd49, Pde4dip, Eral1, Fam120a, Rps9,
Elac2, Prkab2, H4f16, Mon1b, Nek9, Krtap11-1, Zfp119b, Zfp715, Wdr31, Klf6, Tpt1, Amz2, Trappc14, Tom1l2, Drc3, Or12e9, Prpf4b, Gnb5, Gm7972, Dpp9, Phtf1, Adgrg1, Gm13288, Nr1h2, Leo1,
Rmdn1, Map2k6, Abcb6, Gm13272, Amfr, Accs, Ccdc38, Amdhd1, Naxd, Il16, Gm13287, Rnf14, Psmb7, Rpl10a, Gm13275, Gtf3c6, Ddx47, Tm9sf3, Snrpb, Pcyt1a, Atxn3, Xpot, H1f2, Gabpa, Atp5pf,
Dbr1, Egln2, Slc39a7, Rxrb, Ccdc192, Ppp6r1, Cdc50a, Ncor1, Drg1, Pigz, Sco2, Wdr76, Mfap1a, Fundc1, Pgap3, Tcerg1, Ckb, Adnp, Asph, A630001G21Rik, Diaph1, Sdad1, Hspb3, Ap1ar, Fus
